Organism: Mus musculus
Source: Alliance of Genome Resources curated wild-type expression
Aspect: anatomical structure

Genes expressed here (2):
- Cd55b (CD55 molecule, decay accelerating factor for complement B): (TS23, RNA in situ) PMID:21267068
- Adam12 (ADAM metallopeptidase domain 12): (TS23, RNA in situ) PMID:21267068

Structure: rectum mesentery
Identifier: EMAPA:18664
Parent terms: part of rectum
